# GO0003950 nadposi adp ribosyltransferase activity

Organism: Mus musculus
Source: miEAA, miRWalk GO mature

microRNAs (12):
- mmu-miR-340-5p
- mmu-miR-15a-5p
- mmu-miR-7b-5p
- mmu-miR-24-3p
- mmu-miR-181a-5p
- mmu-miR-124-3p
- mmu-miR-19b-3p
- mmu-miR-149-5p
- mmu-miR-9-5p
- mmu-miR-26a-5p
- mmu-miR-297a-5p
- mmu-miR-17-5p
